congenital dyserythropoietic anemia type II
Rattus norvegicus, Alliance of Genome Resources disease annotations

A congenital dyserythropoietic anemia characterized by mild to severe anemia, bi- and multinucleated erythroblasts in bone marrow, jaundice and splenomegaly and may lead to liver iron overload and gallstones that has material basis in homozygous or compound heterozygous mutation in the SEC23B gene on chromosome 20p11.23.

Identifier: DOID:0111401
Synonyms: CDA II; CDAN2; CDA type 2; CDA type II; congenital dyserythropoietic anaemia type 2; congenital dyserythropoietic anaemia type II
Parent terms: is a autosomal recessive disease; is a congenital dyserythropoietic anemia
Evidence codes: IEA electronic annotation

Associated genes (2):
- Sec23a (SEC23 A, COPII component): implicated via orthology, IEA based on SEC23 (Sce)
- Sec23b (SEC23 B, COPII component): implicated via orthology, IEA based on SEC23 (Sce), SEC23B (Hsa)
